Organism: Homo sapiens
Source: miEAA, miRTarBase mature

microRNAs (77):
hsa-miR-106a-5p, hsa-miR-106b-5p, hsa-miR-124-3p, hsa-miR-1253, hsa-miR-1295b-5p, hsa-miR-130a-3p, hsa-miR-130b-3p, hsa-miR-153-5p, hsa-miR-17-5p, hsa-miR-1827, hsa-miR-1910-3p, hsa-miR-1912-3p, hsa-miR-198, hsa-miR-19a-3p, hsa-miR-19a-5p, hsa-miR-19b-1-5p, hsa-miR-19b-2-5p, hsa-miR-19b-3p, hsa-miR-20a-5p, hsa-miR-20b-5p, hsa-miR-219b-3p, hsa-miR-25-5p, hsa-miR-2682-5p, hsa-miR-301a-3p, hsa-miR-301b-3p,
hsa-miR-302f, hsa-miR-3197, hsa-miR-34a-5p, hsa-miR-34b-5p, hsa-miR-34c-5p, hsa-miR-3666, hsa-miR-3680-3p, hsa-miR-3714, hsa-miR-3910, hsa-miR-3918, hsa-miR-3919, hsa-miR-424-3p, hsa-miR-4295, hsa-miR-4316, hsa-miR-4328, hsa-miR-433-5p, hsa-miR-449a, hsa-miR-449b-5p, hsa-miR-449c-5p, hsa-miR-450b-5p, hsa-miR-454-3p, hsa-miR-4649-3p, hsa-miR-4685-5p, hsa-miR-4711-5p, hsa-miR-4722-5p,
hsa-miR-4768-3p, hsa-miR-506-3p, hsa-miR-507, hsa-miR-519a-3p, hsa-miR-519b-3p, hsa-miR-519c-3p, hsa-miR-519d-3p, hsa-miR-520a-5p, hsa-miR-525-5p, hsa-miR-526b-3p, hsa-miR-548az-5p, hsa-miR-548t-5p, hsa-miR-553, hsa-miR-557, hsa-miR-6089, hsa-miR-6511a-5p, hsa-miR-658, hsa-miR-6758-5p, hsa-miR-6765-5p, hsa-miR-6770-5p, hsa-miR-6808-5p, hsa-miR-6837-5p, hsa-miR-6856-5p, hsa-miR-6893-5p, hsa-miR-7112-3p,
hsa-miR-93-5p, hsa-miR-940

microRNA set: ARHGAP1
